15950496-Table2a
Homo sapiens, Harmonizome dataset GeneSigDB Published Gene Signatures

Study: PMID:15950496
Link: http://genesigdb.org/genesigdb/signaturedetail.jsp?signatureId=15950496-Table2a
Set type: PubMedID
Association: gene-PubMedID associations by PubMedID of publication reporting gene signature
Measurement: association by data aggregation

Genes (20):
CTSD, UBC, COL6A1, GPX1, TXN, SLC25A6, TUBA1A, MMP2, RPS9, ATF4, TIMP1, SERPINE1, RPL13A, TGFB1, ITGA5, RACK1, ADAM17, ADAMTS4, COL6A3, CTSB
